Organism: Homo sapiens
Source: Harmonizome dataset COMPARTMENTS Curated Protein Localization Evidence Scores
Set type: cellular component
Association: protein-cellular component associations by integrating evidence from manual literature curation
Measurement: association by literature curation

Genes (152):
ECPAS VAMP8 MARCHF1 SQSTM1 MICALL1 VPS18 VPS11 UNC13D BACE1 RAB14 ATG9A TSG101 VIPAS39 MITD1 PARM1 CD63 STEAP3 MAP2K2 MAP2K1 SNF8 CLCN3 HLA-DRB3 HLA-DRB1 HLA-DRB4 HLA-DRB5
PMEL UVRAG MCOLN1 CD1E RAB9A IFITM3 ARL8B ARL8A LAMTOR4 LAMTOR5 LAMTOR1 LAMTOR2 LAMTOR3 VPS33B VPS33A TMEM192 AP1AR TMEM106B AP5M1 STARD3 SLC11A2 HTT AP5S1 OSBPL1A SRC
VPS16 VPS4B RILP RAB11A RAB11B PIK3C3 HLA-DRA TMEM9 TPT1 IGF2R RUBCN SLC29A3 CXCR4 FYCO1 RAP1A LDLR NDFIP2 TMEM59 MAPK3 LAMP2 MAPK1 VTI1B CTNS TMEM165 PCSK9
ATP7B MTM1 RAPGEF2 RAB27A RAB27B STARD3NL ATP7A TF LAMP1 TICAM2 RAB7A CLN3 VPS39 VPS37A SNX16 PIK3R4 RHOB HLA-DMA FIG4 PIKFYVE ANXA8L1 ANXA8 ANXA6 CD79A CYB561A3
KCNQ1 MAGI2 KIDINS220 MVB12B CRHBP NTRK1 LRAT SLC9A9 RNF13 ANXA2 SLC11A1 NBR1 SLC30A2 SLC30A3 SLC30A4 ZP2 ZP3 VAC14 VAMP7 CHID1 VAMP5 ABCA5 SDF4 HLA-DQB2 CST3
LGMN SFTPC DERL2 DERL1 DDIT3 CD74 SLC2A4 GNPNAT1 TTPA RNF128 CRHR1 VPS41 SLA2 MAP1LC3A STX8 APOE NMNAT2 SLC31A2 ACP3 SLC31A1 M6PR SLC9A6 SLC40A1 VPS36 SORL1
SPPL2A GJA1

Set: late endosome
A prelysosomal endocytic organelle differentiated from early endosomes by lower lumenal pH and different protein composition. Late endosomes are more spherical than early endosomes and are mostly juxtanuclear, being concentrated near the microtubule organizing center. (Gene Ontology, GO_0005770)
